Organism: Rattus norvegicus
Source: Alliance of Genome Resources disease annotations
Evidence codes: IEA electronic annotation

Associated genes (3):
- Grhpr (glyoxylate and hydroxypyruvate reductase): implicated via orthology, IEA based on GRHPR (Hsa)
- Agxt (alanine--glyoxylate aminotransferase): implicated via orthology, IEA based on AGX1 (Sce)
- Hoga1 (4-hydroxy-2-oxoglutarate aldolase 1): implicated via orthology, IEA based on Hoga1 (Mmu)

Disease: primary hyperoxaluria
A carbohydrate metabolic disorder characterized by impaired glyoxylate metabolism resulting in accumulation of oxalate throughout the body typically manifesting as kidney and bladder stones.
Identifier: DOID:2977
Synonyms: primary hyperoxalurias; primary oxalosis; primary oxaluria; primary oxalurias
Parent terms: is a carbohydrate metabolic disorder; is a Hyperoxaluria
Child terms with annotated genes: primary hyperoxaluria type 1 (1); primary hyperoxaluria type 2 (1); primary hyperoxaluria type 3 (1)
